GO term: cGMP catabolic process
Species: Gallus gallus
Database: Gene Ontology annotations
Description: The chemical reactions and pathways resulting in the breakdown of cyclic GMP, guanosine 3',5'-phosphate.
Identifier: GO:0046069
Synonyms: cGMP breakdown; cGMP catabolism; cGMP degradation
Parent terms: is a purine ribonucleotide catabolic process; is a cyclic nucleotide catabolic process; is a cGMP metabolic process
Aspect: biological process
Evidence codes: IBA biological aspect of ancestor; IEA electronic annotation

Genes annotated directly (1):
- PDE9A (phosphodiesterase 9A): involved in, IBA; IEA
